PLCG2 (Homo sapiens): relations recorded in curated interaction databases

PLCG2 interacts with ACOT7 (BioGRID) [PMID 35008187]; AR (IntAct/BioGRID) [PMID 24728074]; ASB9 (IntAct/BioGRID) [PMID 25814554]; ATG16L1 (BioGRID) [PMID 30196744]; BCL6 (BioGRID) [PMID 35008187]; BLK (BioGRID/HPRD) [PMID 8395016]; BLNK (IntAct/BioGRID/HPRD) [PMID 10438904, 10684856, 11274146, 12093870, 12514734, 14558886 and 1 more]; BTK (BioGRID/HPRD) [PMID 10981967, 11507089, 12093870, 17290227]; CBLB (BioGRID/HPRD) [PMID 12093870]; CD19 (BioGRID/HPRD) [PMID 10706702, 15187135]; CD244 (IntAct) [PMID 24642916]; CDC42 (BioGRID) [PMID 35831314]; DAPP1 (HPRD) [PMID 10770799]; EGFR (IntAct/BioGRID) [PMID 16273093, 22973453, 24658140, 25241761, 25402006, 31980649]; ELK1 (IntAct/BioGRID) [PMID 25814554]; EPHA4 (IntAct) [PMID 31413325]; EPOR (IntAct/HPRD) [PMID 15644415, 15953601]; EPYC (IntAct/BioGRID) [PMID 25814554]; ERBB2 (IntAct/BioGRID) [PMID 16273093, 22973453, 25241761]; ERBB3 (BioGRID) [PMID 22973453]; ERBB4 (BioGRID) [PMID 22973453]; ESD (IntAct/BioGRID) [PMID 25814554]; FCER1G (HPRD) [PMID 10469124]; FGFR1 (BioGRID) [PMID 18022941]; FLT1 (HPRD) [PMID 9398617].
PLCG2 interacts with FSBP (IntAct/BioGRID) [PMID 25814554]; FYN (BioGRID/HPRD) [PMID 8395016]; GAB1 (IntAct/BioGRID/HPRD) [PMID 11507676, 24728074]; GAB2 (BioGRID/HPRD) [PMID 12135708, 17053833]; GABPB2 (IntAct/BioGRID) [PMID 25814554]; GRB2 (IntAct/HPRD) [PMID 10469124, 12514734, 17474147]; HCK (HPRD) [PMID 12181444]; HSPD1 (IntAct/BioGRID) [PMID 25814554, 31585087]; IRS1 (BioGRID) [PMID 22974441]; ISL1 (IntAct/BioGRID) [PMID 25814554]; ITK (HPRD) [PMID 15184383]; JAK1 (HPRD) [PMID 14978237]; JAK2 (HPRD) [PMID 14978237]; KCTD17 (IntAct/BioGRID) [PMID 25814554]; KDR (HPRD) [PMID 9398617]; KHDRBS1 (HPRD) [PMID 10467411]; KIF20A (BioGRID) [PMID 31586073]; KIT (IntAct/BioGRID) [PMID 24728074]; LAT (IntAct/BioGRID/HPRD) [PMID 10469124, 24642916, 27221712]; LAT2 (BioGRID/HPRD) [PMID 12514734]; LCK (HPRD) [PMID 12181444]; LCP2 (BIND/HPRD) [PMID 10469124]; LHX8 (IntAct/BioGRID) [PMID 25814554]; LIME1 (HPRD) [PMID 16249387]; LYN (BioGRID/HPRD) [PMID 8395016, 10469124, 10981967, 12181444, 35831314].
PLCG2 interacts with MAPT (BioGRID) [PMID 9592050]; MED28 (IntAct) [PMID 16964398]; MET (IntAct/BioGRID) [PMID 24728074]; MYC (BioGRID) [PMID 29467282]; NME2 (BioGRID) [PMID 33961781]; NME2P1 (BioGRID) [PMID 33961781]; NPM1 (HPRD) [PMID 9819383]; NTRK1 (HPRD) [PMID 8226808]; NTRK3 (IntAct/BioGRID) [PMID 35384245]; PHKA1 (BioGRID) [PMID 33961781]; PIK3AP1 (BioGRID) [PMID 27909057]; PIK3R1 (IntAct/BioGRID) [PMID 17474147, 25241761]; PLCG1 (IntAct/BioGRID/HPRD) [PMID 12514734, 25241761]; PLD1 (BioGRID/HPRD) [PMID 16923831]; PLEKHA4 (BioGRID) [PMID 31091453]; PLXNB1 (BioGRID) [PMID 19805522]; PRKCA (BioGRID/HPRD) [PMID 16923831]; PRKD1 (BioGRID/HPRD) [PMID 8885868]; PRKN (BioGRID) [PMID 35256949]; PSMD3 (IntAct/BioGRID) [PMID 25814554]; PTPN11 (BioGRID) [PMID 12135708]; PTPN6 (BioGRID) [PMID 27221712]; PTTG1 (IntAct/BioGRID) [PMID 25814554]; RAD23A (BioGRID) [PMID 19292762]; RAD54B (BioGRID) [PMID 25814554].
PLCG2 interacts with RALBP1 (IntAct/BioGRID) [PMID 25814554]; RIGI (BioGRID) [PMID 32513696]; RTL10 (IntAct/BioGRID) [PMID 25814554]; SETD9 (IntAct/BioGRID) [PMID 25814554]; SH2D1B (IntAct) [PMID 24642916]; SH3BP2 (IntAct/HPRD) [PMID 11390470]; SHC1 (BioGRID/HPRD) [PMID 8226808, 10623845, 12135708]; SLC35A2 (BioGRID) [PMID 33961781]; SYK (BioGRID/HPRD) [PMID 10469124, 10981967, 12470302, 19783684]; TEC (HPRD) [PMID 15184383]; TP53 (IntAct/BioGRID) [PMID 25814554]; TRIM25 (BioGRID) [PMID 29117863]; TUBA3C (BioGRID) [PMID 33961781]; TWIST2 (IntAct/BioGRID) [PMID 25814554]; VAV1 (BioGRID) [PMID 10981967]; VIRMA (BioGRID) [PMID 29507755]; ZKSCAN7 (IntAct/BioGRID) [PMID 25814554]; ZNF512B (IntAct/BioGRID) [PMID 15231748].
PLCG2 is in a complex with FCGR1A (CORUM) [PMID 10469124]; GRB2 (CORUM) [PMID 10469124]; LAT (CORUM) [PMID 10469124, 12040176, 15343367]; LCP2 (CORUM) [PMID 10469124]; LYN (CORUM) [PMID 10469124]; PLD1 (CORUM) [PMID 16923831]; PRKCA (CORUM) [PMID 16923831]; SYK (CORUM) [PMID 10469124].